Organism: Homo sapiens
Source: miEAA, NPInter precursor

microRNAs (8):
hsa-mir-122, hsa-mir-194-2, hsa-mir-196a-2, hsa-mir-210, hsa-mir-222, hsa-mir-30c-1, hsa-mir-320a, hsa-mir-6838

microRNA set: ZFAND5
